# Duplicated collecting system

Organism: Homo sapiens
Source: Human Phenotype Ontology gene annotations

A duplication of the collecting system of the kidney, defined as a kidney with two (instead of, normally, one) pyelocaliceal systems. The pyelocaliceal system is comprised of the renal pelvis and calices. The duplicated renal collecting system can be associated with a single ureter or with double ureters. In the latter case, the two ureters empty separately into the bladder or fuse to form a single ureteral orifice.

Genes with this phenotype in their diseases (27):
- COL18A1 (collagen type XVIII alpha 1 chain): Knobloch syndrome 1 (OMIM:267750, 1/24)
- DHCR7 (7-dehydrocholesterol reductase): Smith-Lemli-Opitz syndrome (OMIM:270400, 1/3)
- EMILIN1 (elastin microfibril interfacer 1): arterial tortuosity-bone fragility syndrome (OMIM:620908, 1/3)
- FANCA (FA complementation group A): Fanconi anemia complementation group A (OMIM:227650)
- FANCC (FA complementation group C): Fanconi anemia complementation group C (OMIM:227645)
- FANCD2 (FA complementation group D2): Fanconi anemia complementation group D2 (OMIM:227646)
- FANCE (FA complementation group E): Fanconi anemia complementation group E (OMIM:600901)
- IARS1 (isoleucyl-tRNA synthetase 1): growth retardation, intellectual developmental disorder, hypotonia, and hepatopathy (OMIM:617093, 1/1); Growth delay-intellectual disability-hepatopathy syndrome (ORPHA:541423, occasional)
- JAG1 (jagged canonical Notch ligand 1): Alagille syndrome due to a JAG1 point mutation (OMIM:118450, 2/187)
- KDM6A (lysine demethylase 6A): Kabuki syndrome (ORPHA:2322, occasional)
- KMT2D (lysine methyltransferase 2D): Kabuki syndrome (ORPHA:2322, occasional)
- LAMA3 (laminin subunit alpha 3): Severe generalized junctional epidermolysis bullosa (ORPHA:79404, occasional)
- LAMB3 (laminin subunit beta 3): Severe generalized junctional epidermolysis bullosa (ORPHA:79404, occasional)
- LAMC2 (laminin subunit gamma 2): Severe generalized junctional epidermolysis bullosa (ORPHA:79404, occasional)
- MAPK1 (mitogen-activated protein kinase 1): Noonan syndrome 13 (OMIM:619087, 1/7)
- MED16 (mediator complex subunit 16): Guillouet-Gordon syndrome (OMIM:621220, 1/1)
- OTUD5 (OTU deubiquitinase 5): multiple congenital anomalies-neurodevelopmental syndrome, X-linked (OMIM:301056, 1/10)
- PAN2 (poly(A) specific ribonuclease subunit PAN2): developmental delay with variable cardiac and renal congenital anomalies and dysmorphic facies (OMIM:621384, 1/1)
- PIGA (phosphatidylinositol glycan anchor biosynthesis class A): multiple congenital anomalies-hypotonia-seizures syndrome 2 (OMIM:300868, 1/2)
- PIGL (phosphatidylinositol glycan anchor biosynthesis class L): CHIME syndrome (OMIM:280000)
- POGZ (pogo transposable element derived with ZNF domain): intellectual disability-microcephaly-strabismus-behavioral abnormalities syndrome (OMIM:616364, 2/5); White-Sutton syndrome (ORPHA:468678, very rare)
- PSMC1 (proteasome 26S subunit, ATPase 1): neurodevelopmental disorder with poor growth, spastic tetraplegia, and hearing loss (OMIM:620071, 1/3)
- SHOC2 (SHOC2 leucine rich repeat scaffold protein): Noonan syndrome-like disorder with loose anagen hair 1 (OMIM:607721, 1/4)
- TELO2 (telomere maintenance 2): TELO2-related intellectual disability-neurodevelopmental disorder (ORPHA:488642, occasional)
- TNXB (tenascin XB): vesicoureteral reflux 8 (OMIM:615963, 5/9)
- TP63 (tumor protein p63): ectrodactyly, ectodermal dysplasia, and cleft lip-palate syndrome 3 (OMIM:604292)
- WSB2 (WD repeat and SOCS box containing 2): Luo-Agrawal neurodevelopmental syndrome (OMIM:621552, 1/5)

Genes in whose patients this phenotype was looked for and not seen (2):
- KMT2D : Kabuki syndrome 1 (OMIM:147920, 0/3)
- KDM6A : Kabuki syndrome 1 (OMIM:147920, 0/3)

Identifier: HP:0000081
Synonyms: Double collecting system; Double urinary collecting systems on intravenous pyelography; Duplex collecting system; Duplicated renal collecting system
Parent terms: is a Abnormal renal collecting system morphology
